Chaperone
Homo sapiens, Human Protein Atlas

Genes (215):
DNAJB2, HIRIP3, MRPL18, CCS, PFDN6, HSPA4L, CCT8L2, HSPA2, DAXX, TBCA, CCT2, PARK7, MMAA, DNAJB1, HSPA14, CDC37, DNAJB12, HSP90B1, NAP1L4, CCDC47, PSMD9, TIMM9, BCS1L, PSMG3, BAG4,
VBP1, PSMG4, TIMM10, ERP44, DNAJC13, DNAJB4, ABCE1, RBBP7, UNC45A, SCG5, SEC61A1, DNAJC3, TIMM8B, DNAJC6, CRYAA, AHSA1, TSC1, DNAJC8, ANP32B, PDIA6, WDR83OS, FKBP4, TSACC, SDHAF1, SCO2,
PTGES3, CCT6A, LMF1, HSCB, COTL1, CCT8, TOR1B, DNAJC2, DNAJB7, PSMD5, RBBP4, NPM3, TOMM34, DNAJA2, UNC45B, PFDN4, CRYAB, PDIA2, SDHAF2, DNAJA3, CLGN, TIMMDC1, AHSP, DNAJB8, PSMD10,
TRAP1, DNAJC14, HSPA9, MDN1, ANP32E, HSPB7, BAG6, CLU, DNAJC4, ZNG1A, SDHAF3, TCP1, AFG2A, HSPB8, CCT6B, NOPCHAP1, HSP90AB1, PDRG1, DNAJB5, C1GALT1C1, CHAF1A, RIC3, HSPA1A, RCN3, PPID,
TBCD, CD74, DNAJB13, DNAJC12, NPM2, ASF1A, DNAJA1, COX17, PFDN5, CANX, ATOX1, TBCC, HSPB1, ST13, ZNG1C, TIMM13, PDCL3, DNAJC30, DNAJA4, BTF3, BAG2, CHAF1B, ZNG1B, TMEM35A, CYBC1,
CALR, BAG1, HSPD1, NDUFAF2, HSPA8, HSPA1B, TBCB, IPO9, RIC8B, CCT5, ZNG1E, PFDN2, SDHAF4, ATPAF2, SACS, SUPT6H, DNAJC19, HSP90AA1, GRPEL2, SCO1, NPM1, CCT7, CCT3, NDUFAF1, NACA,
BAG5, RSAD1, DNAJC7, LYRM7, CHORDC1, NPLOC4, HSPA5, PSMG2, WRAP53, PSMG1, DNAJC18, TMEM126B, DNAJC15, GRPEL1, PPIH, TOR1A, ANKRD13C, DNAJB6, DNAJC5G, RIC8A, DNLZ, DNAJC25, DNAJB11, PDCL, DNAJC5,
MKKS, SET, PFDN1, TIMM8A, CALR3, PDILT, MESD, CDC37L1, DNAJC1, DNAJC17, BAG3, IGBP1, DNAJC28, POMP, SGTA, HJURP, DNAJC22, CDC123, SEC63, ZNG1F, FKBP5, BBS10, DNAJB14, DNAJC21, HSPE1,
CCT4, DNAJB9, HYOU1, SERPINH1, SGTB, DNAJC11, DNAJC9, CLPX, TBCE, HSPB6, UXT, DNAJC5B, ASF1B, CNPY3, P4HB
